Syncytiotrophoblasts and villous cytotrophoblasts, Placenta
Homo sapiens, ScType database

Tissue: Placenta

Expressed markers (15):
CTBP2P8 RP11-366M4.3 RP11-718G2.5 AC124861.1 KB-1440D3.13 HSPD1P6 FTLP14 RP11-483F11.7 RP11-359P18.1 RP11-2A4.4 POTEKP CLCA2 RP11-344B2.3 CTD-2050E21.1 RP11-18D7.3
